Compound: BMY-7378
Species: Homo sapiens
Database: DGIdb

Targets (5):
- ADRA1B (adrenoceptor alpha 1B): inhibitor; GuideToPharmacology
- ADRA1D (adrenoceptor alpha 1D): inhibitor; GuideToPharmacology
- HTR1A (5-hydroxytryptamine receptor 1A): agonist; GuideToPharmacology
- ADRA1A (adrenoceptor alpha 1A): inhibitor; GuideToPharmacology
- KCNH2 (potassium voltage-gated channel subfamily H member 2): DTC
